microRNA set: GLT25D1
Species: Homo sapiens
Database: miEAA, NPInter mature

microRNAs (1):
hsa-miR-155-3p
